DMWD (Homo sapiens): relations recorded in curated interaction databases

DMWD interacts with ABLIM2 (IntAct) [PMID 32814053]; ACBD4 (IntAct) [PMID 32814053]; ADAMTSL4 (IntAct) [PMID 32814053]; AGO2 (IntAct) [PMID 32814053]; ALB (IntAct/BioGRID) [PMID 19615732]; ALDH3B1 (IntAct/BioGRID) [PMID 28514442, 33961781]; ALOX5 (IntAct/BioGRID) [PMID 28514442, 33961781]; ANKRD23 (IntAct) [PMID 32814053]; APBA2 (IntAct/BioGRID) [PMID 28514442, 33961781]; ARHGAP25 (IntAct/BioGRID) [PMID 26186194, 28514442, 33961781]; ARHGEF38 (IntAct) [PMID 32814053]; ASB13 (IntAct) [PMID 32814053]; ASB3 (IntAct) [PMID 32814053]; ASB9 (IntAct) [PMID 32814053]; ASCL4 (IntAct) [PMID 32814053]; ATP5IF1 (IntAct) [PMID 32814053]; BAG6 (IntAct) [PMID 32814053]; BAK1 (IntAct) [PMID 32814053]; BATF (IntAct) [PMID 32814053]; BCAT1 (IntAct/BioGRID) [PMID 28514442, 33961781]; BEX3 (IntAct) [PMID 32814053]; BEX5 (IntAct) [PMID 32814053]; BRK1 (IntAct) [PMID 32814053]; BTN3A1 (IntAct) [PMID 32814053]; C1QB (IntAct/BioGRID) [PMID 28514442, 33961781].
DMWD interacts with C22orf39 (IntAct) [PMID 32814053]; C8orf48 (IntAct) [PMID 32814053]; CAPN2 (BioGRID) [PMID 33961781]; CAPZB (IntAct/BioGRID) [PMID 19615732]; CASP1 (BioGRID) [PMID 33961781]; CAV3 (BioGRID) [PMID 33961781]; CBX2 (IntAct) [PMID 32814053]; CCR2 (IntAct/BioGRID) [PMID 28298427]; CDC23 (IntAct) [PMID 32814053]; CDC37 (IntAct/BioGRID) [PMID 19615732]; CDKN1A (IntAct) [PMID 32814053]; CDS2 (IntAct) [PMID 32814053]; CENPV (IntAct) [PMID 32814053]; CEP41 (IntAct) [PMID 32814053]; CEP70 (IntAct) [PMID 32814053]; CHIC1 (BioGRID) [PMID 33961781]; CHMP7 (IntAct) [PMID 32814053]; CNPY3 (IntAct) [PMID 32814053]; COA7 (IntAct) [PMID 32814053]; CRACR2A (IntAct) [PMID 32814053]; CREB5 (IntAct) [PMID 32814053]; CRLF3 (IntAct) [PMID 32814053]; CSTA (IntAct) [PMID 32814053]; CTNNB1 (IntAct) [PMID 32814053]; CTSB (IntAct/BioGRID) [PMID 19615732].
DMWD interacts with CTSC (IntAct) [PMID 32814053]; CUL3 (BioGRID) [PMID 25011449]; CXorf38 (IntAct) [PMID 32814053]; DAXX (IntAct) [PMID 32814053]; DCAF15 (BioGRID) [PMID 26186194]; DCAF8 (IntAct) [PMID 32814053]; DCXR (IntAct/BioGRID) [PMID 19615732]; DHX33 (BioGRID) [PMID 33961781]; DNTTIP1 (IntAct) [PMID 32814053]; DPF1 (IntAct) [PMID 32814053]; DPP8 (BioGRID) [PMID 33961781]; EED (IntAct) [PMID 32814053]; EIF3F (IntAct) [PMID 32814053]; EPS8L2 (IntAct) [PMID 32814053]; F7 (IntAct/BioGRID) [PMID 19615732]; FABP7 (IntAct) [PMID 32814053]; FAM221A (IntAct) [PMID 32814053]; FAM221B (IntAct) [PMID 32814053]; FAM98C (IntAct) [PMID 32814053]; FAM9A (IntAct) [PMID 32814053]; FANCG (IntAct) [PMID 32814053]; FEM1B (BioGRID) [PMID 26186194]; FERD3L (IntAct/BioGRID) [PMID 28514442, 33961781]; FHL5 (IntAct) [PMID 32814053]; FLNA (IntAct/BioGRID) [PMID 19615732].
DMWD interacts with FNTB (IntAct) [PMID 32814053]; FOXR1 (IntAct) [PMID 32814053]; FTSJ1 (IntAct/BioGRID) [PMID 19615732]; FZD4 (IntAct) [PMID 32814053]; GAK (IntAct/BioGRID) [PMID 26186194, 28514442, 33961781]; GALK1 (IntAct/BioGRID) [PMID 19615732]; GATA1 (IntAct) [PMID 32814053]; GFOD1 (IntAct) [PMID 32814053]; GMCL2 (IntAct) [PMID 32814053]; GNAO1 (BioGRID) [PMID 33961781]; GNAZ (IntAct/BioGRID) [PMID 28514442, 33961781]; GPR141 (IntAct) [PMID 32814053]; GPR3 (IntAct/BioGRID) [PMID 26186194, 28514442, 33961781]; GPX7 (IntAct) [PMID 32814053]; GUSBP1 (IntAct) [PMID 32814053]; HAND1 (IntAct) [PMID 32814053]; HBB (IntAct/BioGRID) [PMID 19615732]; HNRNPH1 (BioGRID) [PMID 26760575]; HOXA1 (IntAct) [PMID 32814053]; HOXB7 (IntAct) [PMID 32814053]; HOXC4 (IntAct) [PMID 32814053]; HSPA8 (BioGRID) [PMID 33961781]; HSPB1 (IntAct/BioGRID) [PMID 19615732]; ID3 (IntAct) [PMID 32814053]; IDH3A (IntAct/BioGRID) [PMID 19615732].
DMWD interacts with IGDCC4 (BioGRID) [PMID 33961781]; IGFBP1 (IntAct) [PMID 32814053]; IGFBP4 (IntAct) [PMID 32814053]; IL16 (IntAct) [PMID 32814053]; IMPA1 (IntAct) [PMID 32814053]; INKA1 (IntAct) [PMID 32814053]; IQGAP3 (IntAct) [PMID 32814053]; ISCA2 (IntAct) [PMID 32814053]; KAT5 (IntAct) [PMID 32814053]; KCTD17 (IntAct) [PMID 32814053]; KLHL20 (IntAct) [PMID 32814053]; KRT33B (IntAct) [PMID 32814053]; LAPTM4A (IntAct) [PMID 32814053]; LCE2A (IntAct) [PMID 32814053]; LHX5 (IntAct) [PMID 32814053]; LHX8 (IntAct) [PMID 32814053]; LNX1 (IntAct) [PMID 32814053]; LONRF2 (IntAct) [PMID 32814053]; MALT1 (IntAct) [PMID 32814053]; MAP2K2 (BioGRID) [PMID 33961781]; MEOX1 (IntAct) [PMID 32814053]; METTL15 (IntAct) [PMID 32814053]; MLH3 (IntAct) [PMID 32814053]; MOGAT3 (IntAct) [PMID 32814053]; MPND (IntAct) [PMID 32814053].
DMWD interacts with MSX2 (IntAct) [PMID 32814053]; MTF2 (IntAct) [PMID 32814053]; MYLIP (IntAct) [PMID 32814053]; MYNN (IntAct) [PMID 32814053]; NBL1 (IntAct) [PMID 32814053]; NDUFA5 (IntAct/BioGRID) [PMID 19615732]; NDUFA8 (IntAct) [PMID 32814053]; NDUFS2 (IntAct/BioGRID) [PMID 19615732]; NFX1 (IntAct) [PMID 32814053]; NPEPPS (IntAct/BioGRID) [PMID 19615732]; NR1D2 (IntAct) [PMID 32814053]; NR1H2 (IntAct) [PMID 32814053]; NR1H3 (IntAct) [PMID 32814053]; NSMCE2 (IntAct) [PMID 32814053]; NSMF (IntAct) [PMID 32814053]; NUDC (IntAct) [PMID 25036637]; NUFIP2 (IntAct) [PMID 32814053]; NUP155 (IntAct/BioGRID) [PMID 19615732]; OAT (IntAct/BioGRID) [PMID 19615732]; OLIG3 (IntAct) [PMID 32814053]; OTUB1 (IntAct) [PMID 32814053]; OTUD7B (IntAct) [PMID 32814053]; P4HA2 (IntAct/BioGRID) [PMID 19615732]; PALM (IntAct) [PMID 32814053]; PARP11 (IntAct) [PMID 32814053].
DMWD interacts with PARP3 (BioGRID) [PMID 33961781]; PARVG (IntAct) [PMID 32814053]; PATZ1 (IntAct) [PMID 32814053]; PCMT1 (IntAct) [PMID 32814053]; PCMTD2 (IntAct) [PMID 32814053]; PFKL (BioGRID) [PMID 19615732]; PFKP (IntAct/BioGRID) [PMID 19615732]; PHF5A (IntAct) [PMID 32814053]; PHLPP1 (IntAct/BioGRID) [PMID 19615732]; PHLPP2 (IntAct/BioGRID) [PMID 27880917]; PIAS1 (IntAct) [PMID 32814053]; PIK3R2 (IntAct) [PMID 32814053]; PLEKHB1 (IntAct) [PMID 32814053]; PLEKHG7 (IntAct) [PMID 32814053]; PPARA (IntAct) [PMID 32814053]; PPBP (IntAct/HPRD) [PMID 16169070]; PPTC7 (IntAct) [PMID 32814053]; PRKAB2 (IntAct) [PMID 32814053]; PRPS2 (BioGRID) [PMID 33961781]; PRR15 (IntAct) [PMID 32814053]; PSMB10 (IntAct) [PMID 32814053]; RAB2B (IntAct/BioGRID) [PMID 28514442]; RAB3IP (IntAct) [PMID 32814053]; RASSF1 (IntAct) [PMID 32814053]; RBFOX1 (IntAct) [PMID 32814053].
DMWD interacts with RCHY1 (IntAct) [PMID 32814053]; REX1BD (IntAct) [PMID 32814053]; RFPL2 (IntAct/BioGRID) [PMID 26186194, 28514442, 33961781]; RGR (IntAct) [PMID 32814053]; RGS17 (IntAct) [PMID 32814053]; RING1 (IntAct) [PMID 32814053]; RNF10 (IntAct) [PMID 32814053]; RNF138 (IntAct) [PMID 32814053]; RNF34 (IntAct) [PMID 32814053]; RPS4X (IntAct) [PMID 32814053]; RSRP1 (IntAct/BioGRID) [PMID 26496610]; RUFY4 (IntAct) [PMID 32814053]; RXRG (IntAct) [PMID 32814053]; RYBP (IntAct) [PMID 32814053]; S100A8 (IntAct/BioGRID) [PMID 19615732]; SAMD3 (IntAct) [PMID 32814053]; SARS2 (IntAct/BioGRID) [PMID 19615732]; SCRIB (IntAct/BioGRID) [PMID 19615732]; SDC2 (IntAct) [PMID 32814053]; SDCBP (IntAct) [PMID 32814053]; SDF2 (IntAct/BioGRID) [PMID 19615732]; SHARPIN (BioGRID) [PMID 33961781]; SHFL (IntAct) [PMID 32814053]; SHLD1 (IntAct) [PMID 32814053]; SLX4 (IntAct) [PMID 19596235].
DMWD interacts with SMARCB1 (IntAct) [PMID 32814053]; SNW1 (IntAct) [PMID 32814053]; SOCS4 (IntAct) [PMID 32814053]; SPAG8 (IntAct) [PMID 32814053]; SPATA24 (IntAct) [PMID 32814053]; SPRED2 (IntAct) [PMID 32814053]; SPRY4 (IntAct) [PMID 32814053]; SPSB2 (IntAct) [PMID 32814053]; SRM (IntAct/BioGRID) [PMID 19615732]; STAM2 (IntAct) [PMID 32814053]; STK36 (IntAct) [PMID 32814053]; STUB1 (IntAct) [PMID 32814053]; SUCLG2 (IntAct/BioGRID) [PMID 19615732]; TASOR2 (IntAct) [PMID 32814053]; TERF1 (IntAct) [PMID 32814053]; TGM2 (IntAct) [PMID 32814053]; TKT (IntAct/BioGRID) [PMID 28514442, 33961781]; TMEM61 (IntAct) [PMID 32814053]; TMUB2 (IntAct) [PMID 32814053]; TNIP3 (IntAct) [PMID 32814053]; TOP3B (BioGRID) [PMID 35748872]; TP53BP1 (IntAct) [PMID 32814053]; TRIB3 (IntAct) [PMID 32814053]; TRIM25 (BioGRID) [PMID 29117863]; TRIM69 (IntAct) [PMID 32814053].
DMWD interacts with TRMT2A (IntAct/BioGRID) [PMID 19615732]; TSC1 (IntAct) [PMID 32814053]; TSNAX (IntAct/BioGRID) [PMID 19615732]; TXN (IntAct) [PMID 32814053]; UBE2V1 (IntAct) [PMID 32814053]; UCHL3 (IntAct) [PMID 32814053]; USP12 (IntAct/BioGRID) [PMID 19615732, 21183687]; USP15 (IntAct) [PMID 32814053]; USP19 (IntAct/BioGRID) [PMID 19615732]; USP2 (IntAct) [PMID 32814053]; USP46 (IntAct/BioGRID) [PMID 19615732, 21183687, 26186194, 28514442, 33961781]; USP54 (IntAct) [PMID 32814053]; VARS1 (IntAct/BioGRID) [PMID 19615732]; VHL (IntAct) [PMID 32814053]; VIRMA (BioGRID) [PMID 29507755]; VPS37A (IntAct) [PMID 32814053]; WDFY3 (IntAct/BioGRID) [PMID 28514442, 33961781]; WDR48 (IntAct/BioGRID) [PMID 19615732]; WDR6 (IntAct/BioGRID) [PMID 28514442, 33961781]; WDR83 (IntAct) [PMID 32814053]; WWOX (IntAct) [PMID 32814053]; WWP2 (IntAct) [PMID 32814053]; XPO1 (BioGRID) [PMID 26673895]; YAF2 (IntAct) [PMID 32814053]; YWHAB (IntAct/BioGRID) [PMID 28514442, 33961781].
DMWD interacts with YWHAE (BioGRID) [PMID 35271311]; YWHAG (IntAct/BioGRID) [PMID 28514442, 33961781]; YWHAH (IntAct/BioGRID) [PMID 19615732, 28514442, 33961781]; YWHAQ (IntAct/BioGRID) [PMID 28514442, 33961781]; YWHAZ (BioGRID) [PMID 35271311]; YY1 (IntAct) [PMID 32814053]; ZBTB24 (IntAct) [PMID 32814053]; ZFP2 (IntAct) [PMID 32814053]; ZFPM2 (IntAct) [PMID 32814053]; ZKSCAN8 (IntAct) [PMID 32814053]; ZNF124 (IntAct) [PMID 32814053]; ZNF165 (IntAct) [PMID 32814053]; ZNF180 (IntAct) [PMID 32814053]; ZNF20 (IntAct) [PMID 32814053]; ZNF286A (IntAct) [PMID 32814053]; ZNF345 (IntAct) [PMID 32814053]; ZNF366 (IntAct) [PMID 32814053]; ZNF436 (IntAct) [PMID 32814053]; ZNF444 (IntAct) [PMID 32814053]; ZNF460 (IntAct) [PMID 32814053]; ZNF488 (IntAct) [PMID 32814053]; ZNF497 (IntAct) [PMID 32814053]; ZNF57 (IntAct) [PMID 32814053]; ZNF581 (IntAct/BioGRID) [PMID 28514442, 32814053, 33961781]; ZNF597 (IntAct) [PMID 32814053].
DMWD interacts with ZNF641 (IntAct) [PMID 32814053]; ZNF829 (IntAct) [PMID 32814053]; ZSCAN22 (IntAct) [PMID 32814053].